Organism: Homo sapiens
Source: ChEA3 tissue library, cervix
Content: genes co-expressed with the factor in samples of this tissue

Co-expressed genes (300):
OR7D2 UNC13C SCAND2P HAMP MARCHF1 CFAP221 USP8 MED28 ZNF382 USP49 ALDH8A1 GPR155 CATIP ZNF708 ELMOD3 GLB1L3 OFD1 WDR31 ZNG1B PKD2L2 ETFBKMT ZNG1E CWC25 NAIP SETD4
CTC-281F24.3 TRIM73 CAPS SPATA6L CFAP92 CRYZL1 CHORDC1 C2orf81 RP11-386I23.1 GSDMB NCMAP SCAPER FSD1L NSRP1 CYP4F8 ITK REXO1L1P RP11-314A20.1 TSPAN10 CYP3A43 GRM6 ZNF665 TTC7B RP11-48B14.1 EPB41L3
ARHGAP15 USP4 RHBG RP11-730A19.5 ZNF706 SPP1 KIF6 CMB9-22P13.1 BNIP3P28 ANKRD12 SRRM1 HLA-DQA1 C3orf62 CCL22 BBIP1 JMJD1C ATAD3C ZNF554 RP5-859M6.1 FTH1P4 FCER1G TRIM13 ACBD7 DISP2 LCMT2
MYO15A IGSF6 LILRB4 AC012454.4 BTBD19 EML6 DNAAF1 CTD-2521M24.4 RPL26P31 IFI30 HECW2 MRNIP CD163 AC016712.1 ZNF788P F2RL3 MTND1P23 RSRP1 RP11-1046B16.1 LINS1 RP11-307A17.2 GIMAP1 USP15 CENPC MROH7
CNOT2 ZNF438 MILR1 TYROBP CLEC2D DDX25 HYPK EFCAB5 RABGAP1L ZNF430 SPIB MTRNR2L3 ANKRD36B P2RX4 GTF2IP11 VTI1A MOBP CLK1 RP11-405L18.4 ZNF774 RNMT BAZ2B CCDC159 DDX55 EYA3
RP11-7F17.1 RILPL2 RP11-745O10.4 AC105339.1 CFAP68 RP11-346I3.2 FN3K ASB16 SMIM7 CCDC144A ZNF556 BLOC1S3 C1orf54 RP11-1348G14.1 CXCL5 RASGRP4 AC090498.1 APOBEC3D CIBAR1P2 ZC3H8 DAPK2 RPS12P28 ATF7IP2 COXFA4L3 AIF1
NR1I3 XPNPEP3 ATG3 LSM8 SLAMF8 ING3 LCTL HCLS1 USHBP1 EVI2A CEP43 C3AR1 ZC3H12D CCDC82 MTBP EFCAB12 SIGLEC10 LILRB2 SYTL3 GLRX APOC1 ST8SIA4 TMEM130 MSR1 ASAH1
RP11-244J10.1 LILRA2 C2orf80 HPSE RP11-864N7.2 ADGRD2 ZNF529 RRN3P3 FGR ZNF527 TMEM236 HCST RRN3P1 ZNF738 RENBP KLHL6 PCBD2 FCGR1A ZNF431 RP11-100N21.1 C9orf72 MPP1 KCNJ2 RPL21P131 CD300E
IL2RG MLANA RSRC2 ZBED11 PTPRE AC069542.1 MCF2L2 RPL31P11 ARHGAP26 LRRC69 PABPC3 PLEKHA3 SLC9A4 AC005176.2 CD86 ITGAX RPL35P2 SBSPON RP11-231P20.2 ZNF620 SLC16A10 ZNF684 LYN ADAM22 CLEC5A
MRLN STOML1 LCP1 NMNAT1 FAM133B ADAMDEC1 MAB21L3 FERMT3 FRRS1L GK5 EFHB OSER1 CATSPERG RP3-455J7.3 FBXO27 CTB-63M22.1 PILRA CYBB FOLR2 REL ZNF555 TFEC ZNF599 FAM227A CCL18
CD84 BIN2 ENPP6 GPN2 RP11-345K20.2 HLA-DPA1 RP11-492M23.2 TSSC2 RIT1 B2M PIK3CG RP11-466F5.3 AKR7L RPL32P34 MYO9A HLA-DMA SFXN2 DOCK4 RPL3P4 ZNF660 LILRA6 SLC7A7 PINLYP ZNF273 TMEM220
RP11-1072C15.1 RBM48 HCK NPFFR1 TET2 CASP1 LDB3 RPP14 RP11-631M6.2 Z97634.3 CCNH FBXO6 RP11-553N16.1 TANK CH17-60O17.11 IGHVII-44-2D MYCBPAP ADAMTSL3 AMZ2P1 IZUMO2 CYB5R4 NKG7 RP11-179H18.5 SLC51A DAND5

Transcription factor: ZNF169 (zinc finger protein 169)
